Organism: Macaca mulatta
Source: Gene Ontology annotations
Aspect: cellular component
Evidence codes: IBA biological aspect of ancestor; IEA electronic annotation

Genes annotated directly (2):
- ITGA11: part of, IBA; IEA
- ITGB1: part of, IEA

GO term: integrin alpha11-beta1 complex
An integrin complex that comprises one alpha11 subunit and one beta1 subunit.
Identifier: GO:0034681
Synonyms: alpha11-beta1 integrin complex
Parent terms: is a integrin complex
